choroidal sclerosis
Rattus norvegicus, Alliance of Genome Resources disease annotations

Identifier: DOID:980
Synonyms: CACD; CACD1; central areolar choroidal dystrophy; central areolar choroidal dystrophy 1; central areolar choroidal sclerosis; choroidal degenerations
Parent terms: is a choroid disease; is a eye degenerative disease
Child terms with annotated genes: hereditary choroidal atrophy (1)
Evidence codes: IEA electronic annotation

Associated genes (2):
- Gucy2e (guanylate cyclase 2E): implicated via orthology, IEA based on GUCY2D (Hsa)
- Prph2 (peripherin 2): implicated via orthology, IEA based on PRPH2 (Hsa)
